CACNA1G (Homo sapiens): relations recorded in MSigDB transcription factor motif sets

CACNA1G has its expression controlled by ATF1; ATF3; BPTF; CREB1; E2F1; GCM1; GTF3A; ITGAL; LEF1 [PMID 20371816]; MAZ; MYB; NR1H4; NR3C1; PAX3; PAX4; PITX2; REPIN1; SMAD4; SP1; SP3; SPI1; TCF3; TEAD1; TFAP4; TFDP1.
CACNA1G has its expression controlled by ZBTB18; ZEB1.